Organism: Homo sapiens
Source: CellMarker 2.0
Tissue: Large intestine
Condition: normal

Marker genes (57):
- ANPEP (alanyl aminopeptidase, membrane): single-cell sequencing (PMID 29802404)
- AOC1 (amine oxidase copper containing 1): single-cell sequencing (PMID 29802404)
- AQP8 (aquaporin 8): single-cell sequencing (PMID 29802404)
- CA7 (carbonic anhydrase 7): single-cell sequencing (PMID 29802404)
- CDHR5 (cadherin related family member 5): single-cell sequencing (PMID 29802404)
- CEACAM7 (CEA cell adhesion molecule 7): single-cell sequencing (PMID 29802404)
- CLDN23 (claudin 23): single-cell sequencing (PMID 29802404)
- CNKSR1 (connector enhancer of kinase suppressor of Ras 1): single-cell sequencing (PMID 29802404)
- CYP2W1 (cytochrome P450 family 2 subfamily W member 1): single-cell sequencing (PMID 29802404)
- CYP3A5 (cytochrome P450 family 3 subfamily A member 5): single-cell sequencing (PMID 29802404)
- DGAT1 (diacylglycerol O-acyltransferase 1): single-cell sequencing (PMID 29802404)
- DPEP1 (dipeptidase 1): single-cell sequencing (PMID 29802404)
- EFNA2 (ephrin A2): single-cell sequencing (PMID 29802404)
- EPCIP (exosomal polycystin 1 interacting protein): single-cell sequencing (PMID 29802404)
- EPS8L3 (EPS8 signaling adaptor L3): single-cell sequencing (PMID 29802404)
- GPANK1 (G-patch domain and ankyrin repeats 1): single-cell sequencing (PMID 29802404)
- GSTA1 (glutathione S-transferase alpha 1): single-cell sequencing (PMID 29802404)
- GUCA2A (guanylate cyclase activator 2A): single-cell sequencing (PMID 29802404)
- GUCA2B (guanylate cyclase activator 2B): single-cell sequencing (PMID 29802404)
- HTATIP2 (HIV-1 Tat interactive protein 2): single-cell sequencing (PMID 29802404)
- IGF2BP2 (insulin like growth factor 2 mRNA binding protein 2): single-cell sequencing (PMID 29802404)
- KCNJ5 (potassium inwardly rectifying channel subfamily J member 5): single-cell sequencing (PMID 29802404)
- LAD1 (ladinin 1): single-cell sequencing (PMID 29802404)
- LOC646214 (p21 (RAC1) activated kinase 2 pseudogene): single-cell sequencing (PMID 29802404)
- LPAR5 (lysophosphatidic acid receptor 5): single-cell sequencing (PMID 29802404)
- LRRC57 (leucine rich repeat containing 57): single-cell sequencing (PMID 29802404)
- LYPD8 (LY6/PLAUR domain containing 8): single-cell sequencing (PMID 29802404)
- MALL (mal, T cell differentiation protein like): single-cell sequencing (PMID 29802404)
- MAMDC4 (MAM domain containing 4): single-cell sequencing (PMID 29802404)
- MCF2L2 (MCF.2 cell line derived transforming sequence-like 2): single-cell sequencing (PMID 29802404)
- MLXIPL (MLX interacting protein like): single-cell sequencing (PMID 29802404)
- MOGAT2 (monoacylglycerol O-acyltransferase 2): single-cell sequencing (PMID 29802404)
- MSLN (mesothelin): single-cell sequencing (PMID 29802404)
- MUC20 (mucin 20, cell surface associated): single-cell sequencing (PMID 29802404)
- MYO1A (myosin IA): single-cell sequencing (PMID 29802404)
- NBEAL1 (neurobeachin like 1): single-cell sequencing (PMID 29802404)
- NOXA1 (NADPH oxidase activator 1): single-cell sequencing (PMID 29802404)
- NR1H4 (nuclear receptor subfamily 1 group H member 4): single-cell sequencing (PMID 29802404)
- NR1I2 (nuclear receptor subfamily 1 group I member 2): single-cell sequencing (PMID 29802404)
- PARP12 (poly(ADP-ribose) polymerase family member 12): single-cell sequencing (PMID 29802404)
- PLS1 (plastin 1): single-cell sequencing (PMID 29802404)
- PRAP1 (proline rich acidic protein 1): single-cell sequencing (PMID 29802404)
- PRSS3 (serine protease 3): single-cell sequencing (PMID 29802404)
- RARRES1 (retinoic acid receptor responder 1): single-cell sequencing (PMID 29802404)
- RNPC3 (RNA binding region (RNP1, RRM) containing 3): single-cell sequencing (PMID 29802404)
- SI (sucrase-isomaltase): single-cell sequencing (PMID 29802404)
- SLC13A1 (solute carrier family 13 member 1): single-cell sequencing (PMID 29802404)
- SLC15A1 (solute carrier family 15 member 1): single-cell sequencing (PMID 29802404)
- SLC35D2 (solute carrier family 35 member D2): single-cell sequencing (PMID 29802404)
- SLC41A2 (solute carrier family 41 member 2): single-cell sequencing (PMID 29802404)
- SLC6A19 (solute carrier family 6 member 19): single-cell sequencing (PMID 29802404)
- SMIM24 (small integral membrane protein 24): single-cell sequencing (PMID 29802404)
- SPIB (Spi-B transcription factor): single-cell sequencing (PMID 29802404)
- STEAP1 (STEAP family member 1): single-cell sequencing (PMID 29802404)
- TMEM45B (transmembrane protein 45B): single-cell sequencing (PMID 29802404)
- TONSL (tonsoku like, DNA repair protein): single-cell sequencing (PMID 29802404)
- ZNF264 (zinc finger protein 264): single-cell sequencing (PMID 29802404)

Cell type: Enterocyte, Large intestine
Cell Ontology: CL:0000584
Papers: Tracing the temporal-spatial transcriptome landscapes of the human fetal digestive tract using single-cell RNA-sequencing. Nature cell biology 2018 (PMID 29802404)
